Organism: Canis lupus familiaris
Source: Gene Ontology annotations
Aspect: molecular function
Evidence codes: IBA biological aspect of ancestor; IEA electronic annotation; ISS sequence or structural similarity

Genes annotated directly (4):
- CD4 (CD4 molecule): enables, ISS; IEA
- HLA-DMA: enables, IBA; IEA
- HLA-DMB: enables, IBA; IEA
- HLA-DOA: enables, IBA; IEA

Genes annotated directly: enables, IBA (11):
A0A8I3QZI7 A0A8I3PB96 A0A8I3PTF6 DLA-DRB1 A0A8I3QCF9 B2M A0A8I3P4A1 HLA-DQB2 DLA-DQA1 A0A8I3Q620 A0A8I3P6S7

GO term: MHC class II protein complex binding
Binding to a class II major histocompatibility complex.
Identifier: GO:0023026
Parent terms: is a MHC protein complex binding
